GO term: cyclooxygenase pathway
Species: Homo sapiens
Database: Gene Ontology annotations
Description: The chemical reactions and pathways by which prostaglandins are formed from arachidonic acid, and in which prostaglandin-endoperoxide synthase (cyclooxygenase) catalyzes the committed step in the conversion of arachidonic acid to the prostaglandin-endoperoxides PGG2 and PGH2.
Identifier: GO:0019371
Parent terms: is a arachidonate metabolic process; part of prostaglandin biosynthetic process
Aspect: biological process
Evidence codes: IBA biological aspect of ancestor; IDA direct assay; IEA electronic annotation

Genes annotated directly (3):
- CTHRC1 (collagen triple helix repeat containing 1): involved in, IBA
- PTGS1 (prostaglandin-endoperoxide synthase 1): involved in, IDA PMID:1380156; IBA; IEA
- PTGS2 (prostaglandin-endoperoxide synthase 2): involved in, IDA PMID:1380156; IDA PMID:7592599; IDA PMID:7947975; IBA

Genes annotated directly: involved in, IEA (8):
- HPGDS (hematopoietic prostaglandin D synthase)
- PRXL2B (peroxiredoxin like 2B)
- PTGDS (prostaglandin D2 synthase)
- PTGES (prostaglandin E synthase)
- PTGES2 (prostaglandin E synthase 2)
- PTGES3 (prostaglandin E synthase 3)
- PTGIS (prostaglandin I2 synthase)
- SIGMAR1 (sigma receptor chaperone 1)
